Disease: congenital myasthenic syndrome 17
Species: Rattus norvegicus
Database: Rat Genome Database disease ontology annotations
Description: A congenital myasthenic syndrome that has material basis in compound heterozygous mutation in the LRP4 gene on chromosome 11p11.
Identifier: DOID:0110674
Synonyms: CMS17
Parent terms: is a autosomal recessive disease; is a congenital myasthenic syndrome
Evidence codes: ISO sequence orthology

Genes annotated directly (1):
- Lrp4 (LDL receptor related protein 4): ISO from OMIM; ISO from ClinVar PMID:16199547
